microRNA set: RP3-406P24.3
Species: Homo sapiens
Database: miEAA, NPInter mature

microRNAs (3):
- hsa-miR-190a-5p
- hsa-miR-190b-5p
- hsa-miR-376c-3p
